Organism: Mus musculus
Source: Gene Ontology annotations
Aspect: biological process
Evidence codes: IBA biological aspect of ancestor; IDA direct assay; IEA electronic annotation; ISO sequence orthology; ISS sequence or structural similarity

Genes annotated directly (4):
- Tnfrsf13c (tumor necrosis factor receptor superfamily, member 13c): acts upstream of or within, IDA PMID:15240667 | involved in, IBA
- Tnfsf13b (tumor necrosis factor (ligand) superfamily, member 13b): acts upstream of or within, IDA PMID:15240667
- Il4 (interleukin 4): acts upstream of or within, IDA PMID:18762567
- Cd320 (CD320 antigen): involved in, ISS; IEA; ISO

GO term: B cell costimulation
The process of providing, via surface-bound receptor-ligand pairs, a second, antigen-independent, signal in addition to that provided by the B cell receptor to augment B cell activation.
Identifier: GO:0031296
Synonyms: B cell co-stimulation; B lymphocyte co-stimulation; B lymphocyte costimulation; B-cell co-stimulation; B-cell costimulation; B-lymphocyte co-stimulation
Parent terms: is a lymphocyte costimulation; is a positive regulation of B cell activation
